Organism: Mus musculus
Source: Gene Ontology annotations
Aspect: molecular function
Evidence codes: IBA biological aspect of ancestor; IEA electronic annotation; IMP mutant phenotype; ISO sequence orthology

Genes annotated directly (1):
- Slc5a6: enables, IMP PMID:23104561; IBA; ISO; IEA

GO term: sodium-dependent multivitamin transmembrane transporter activity
Enables the transfer of a solute or solutes from one side of a membrane to the other according to the reaction: multivitamin(out) + Na+(out) = multivitamin(in) + Na+(in). Multivitamins include pantothenate, biotin and lipoate.
Identifier: GO:0008523
Parent terms: is a solute:sodium symporter activity; is a vitamin transmembrane transporter activity
